microRNA set: vein smooth muscle contraction (GO:0014826)
Species: Mus musculus
Database: miEAA, GO Annotations indirect mature

microRNAs (5):
mmu-miR-181a-5p, mmu-miR-362-5p, mmu-miR-105, mmu-miR-15a-5p, mmu-miR-301b-3p
